Organism: Homo sapiens
Source: miEAA, NPInter mature

microRNAs (15):
hsa-miR-103a-2-5p hsa-miR-130a-3p hsa-miR-15b-5p hsa-miR-16-1-3p hsa-miR-195-3p hsa-miR-216a-3p hsa-miR-23a-3p hsa-miR-23b-3p hsa-miR-23c hsa-miR-338-3p hsa-miR-342-3p hsa-miR-377-3p hsa-miR-424-5p hsa-miR-497-3p hsa-miR-503-3p

microRNA set: LY75
